Set: PMC3493640 F1
Species: Homo sapiens
Database: Enrichr library PFOCR Pathways 2023
Study: PMC3493640
Set type: genes read from a pathway figure of a published paper
Resource: https://pfocr.wikipathways.org/

Genes (10):
- ACO2 (aconitase 2)
- ERG (ETS transcription factor ERG)
- FAS (Fas cell surface death receptor)
- GAPDH (glyceraldehyde-3-phosphate dehydrogenase)
- GAPDH-PS15
- HK1 (hexokinase 1)
- HK2 (hexokinase 2)
- IDI1 (isopentenyl-diphosphate delta isomerase 1)
- KLHL27 (kelch like family member 27)
- MDH2 (malate dehydrogenase 2)
